# arfgef1

Organism: Homo sapiens
Source: Harmonizome dataset GeneRIF Biological Term Annotations
Set type: biological term
Association: gene-biological term associations from literature-supported statements describing functions of genes
Measurement: association by literature curation

ADP-ribosylation factor guanine nucleotide-exchange factor 1 (brefeldin A-inhibited). ADP-ribosylation factors (ARFs) play an important role in intracellular vesicular trafficking. The protein encoded by this gene is involved in the activation of ARFs by accelerating replacement of bound GDP with GTP. It contains a Sec7 domain, which may be responsible for guanine-nucleotide exchange activity and also brefeldin A inhibition. [provided by RefSeq, Aug 2011] (NCBI Entrez Gene Database, 10565)

Genes (2):
CAMK2B, ARFGEF1
